Organism: Caenorhabditis elegans
Source: WormEnrichr library GO Molecular Function 2018
Set type: genes annotated to a Gene Ontology molecular function

Genes (12):
byn-1, C48B6.2, F55F8.3, garr-1, nola-3, tag-151, toe-1, Y41C4A.9, Y48A6B.3, Y53C12B.1, Y61A9LA.10, ZK795.3

Gene set: snoRNA binding (GO:0030515)
